head neuron (part 2 of 2)
Caenorhabditis elegans, WormBase anatomy annotations

neuron with its cell body situated in the head, excluding the pharynx.

Identifier: WBbt:0006751
Parent terms: is a neuron; part of head
Child terms with annotated genes: BAGR (356); BAGL (484); AWCR (396); AWCL (583); AWBR (562); AWBL (687); AWAR (549); AWAL (687); AVL (639); AVKR (339); AVKL (646); AVJR (342); AVJL (528); AVHR (331); AVHL (331); AVER (350); AVEL (350); AVDR (349); AVDL (480); AVBR (340); AVBL (568); AVAR (371); AVAL (515); AUAR (347); AUAL (486); ASKR (444); ASKL (562); ASJR (536); ASJL (416); ASIR (536); ASIL (649); ASHR (438); ASHL (580); ASGR (579); ASGL (659); ASER (2064); ASEL (622); RIML (466); AQR (593); RIH (593); RID (643); RICR (341); RICL (478); RIBR (331); ALA (643); RIBL (468); AIZR (339); RIAR (337); AIZL (463); RIAL (447); AIYR (507); AIYL (506); AINR (341); AINL (475); AIMR (356); AIML (497); AIBR (334); AIBL (471); AIAR (346); AIAL (604)
Further genes annotated only to more specific terms: 7036

Genes expressed here, continued:
- tba-1: WBPaper00050344
- tba-2: WBPaper00050344
- tbb-1: WBPaper00050344
- tbb-4: partial, WBPaper00048469
- tbc-3: partial, WBPaper00031898
- tbc-8: WBPaper00006525; WBPaper00041154
- tbx-2 (T-box protein 2): WBPaper00006381; WBPaper00046655 | partial, WBPaper00044033
- tdp-1: WBPaper00041295
- ten-1: WBPaper00006525 | partial, WBPaper00036313
- tiam-1: WBPaper00006525; WBPaper00041074
- timp-1: partial, WBPaper00056623
- tlp-1: partial, WBPaper00005188; WBPaper00029055
- tmc-1: WBPaper00046467 | partial, WBPaper00053659
- tom-1: partial, WBPaper00026714
- tps-1: WBPaper00006525 | partial, WBPaper00048468
- tpst-1: partial, WBPaper00024673
- trp-1: WBPaper00054679
- trp-2: WBPaper00006525; WBPaper00054679
- trpa-1: partial, WBPaper00029313
- trx-1: partial, WBPaper00026964
- trxr-2: WBPaper00006525; WBPaper00040582; WBPaper00041336
- tsp-7: WBPaper00025141; WBPaper00030839
- ttc-17: WBPaper00061536
- ttm-1: WBPaper00042445
- ttx-7: WBPaper00027104; WBPaper00028886
- twk-40: WBPaper00064001
- twk-46: WBPaper00006525 | partial, WBPaper00045974
- twk-7: partial, WBPaper00049960
- tyra-2: WBPaper00006180
- tyra-3: WBPaper00006180; WBPaper00028762 | partial, WBPaper00031303; WBPaper00057246
- ubxn-6: WBPaper00006525; WBPaper00029386
- ucp-4 (UnCoupling Protein (mitochondrial substrate carrier)): WBPaper00050158
- ufbp-1: WBPaper00042074
- uig-1: WBPaper00006525 | partial, WBPaper00056704
- unc-1: WBPaper00030879
- unc-104: WBPaper00006525; WBPaper00004704 | partial, WBPaper00039901
- unc-108: WBPaper00031498
- unc-119: WBPaper00054879
- unc-13: WBPaper00006525; WBPaper00004750
- unc-18: WBPaper00028400
- unc-29: partial, WBPaper00038246
- unc-32: WBPaper00004601
- unc-36: WBPaper00006525; WBPaper00045731
- unc-42: WBPaper00041419; WBPaper00003555
- unc-46: partial, WBPaper00030788
- unc-50: WBPaper00031010
- unc-53: WBPaper00032514
- unc-62 (Homeobox protein unc-62): WBPaper00042262 | partial, WBPaper00042262
- unc-63 (Acetylcholine receptor subunit alpha-type unc-63): WBPaper00006525; WBPaper00024530; WBPaper00027611
- unc-68: WBPaper00003239
- unc-7: WBPaper00005286; WBPaper00060250
- unc-71: WBPaper00005955
- unc-77: WBPaper00006525; WBPaper00025141; WBPaper00030839
- unc-79: partial, WBPaper00030757
- unc-80: WBPaper00064001
- unc-87: partial, WBPaper00046489
- unc-9: WBPaper00030879 | partial, WBPaper00027055
- usp-46: WBPaper00038120
- vab-1: WBPaper00003843; WBPaper00035407
- vab-2: WBPaper00003843
- vab-3: WBPaper00006525; WBPaper00002236 | partial, WBPaper00029055; WBPaper00042262
- vab-7 (Homeobox protein vab-7): partial, WBPaper00005153
- vab-8: partial, WBPaper00003058
- vang-1: partial, WBPaper00040178
- vdac-1: WBPaper00006525; WBPaper00048416
- vms-1: WBPaper00037927
- vpr-1 (Major sperm protein): WBPaper00040690
- wdr-20: partial, WBPaper00044602
- wdr-23 (DDB1- and CUL4-associated factor 11 homolog): WBPaper00006525; WBPaper00032980
- wdr-48: partial, WBPaper00044602
- wdr-5.1 (WD repeat-containing protein wdr-5.1): WBPaper00032309
- wht-2: WBPaper00006525; WBPaper00058992
- wwp-1: WBPaper00006525; WBPaper00026667
- xbx-1: WBPaper00029055; WBPaper00041177
- xdh-1: WBPaper00059258
- xnp-1 (Transcriptional regulator ATRX homolog): WBPaper00006525; WBPaper00024322
- Y43F4A.3: WBPaper00036231
- Y97E10AR.2: partial, WBPaper00031003
- zag-1: WBPaper00006525; WBPaper00041419; WBPaper00006104
- ZC204.12 (MATH domain-containing protein): WBPaper00027683
- zig-10: partial, WBPaper00049101
- zig-2: partial, WBPaper00005064
- ztf-26: partial, WBPaper00042262
- ztf-6: WBPaper00027683 | partial, WBPaper00029055
- ztf-8: partial, WBPaper00027683; WBPaper00029055

Genes expressed here: WBPaper00006525 (842):
aagr-3, aakg-1, abt-4, abts-4, acbp-6, acdh-11, acdh-3, acds-10, acl-8, acs-19, act-3, adah-1, add-1, adss-1, age-1, agr-1, alg-1, algn-5, alh-1, alh-7, alp-1, aman-1, ampd-1, amt-3, anat-1,
ant-1.4, apb-1, apb-3, apm-3, appg-1, ari-1.1, ari-1.4, arl-13, arl-6, arl-8, arr-1, asm-1, asna-1, asp-18, atg-18, atg-2, atgl-1, atp-2, atp-3, B0228.7, B0285.3, bath-42, bec-1, best-13, best-24,
bltp-2, bris-1, bug-1, C01F1.6, C01G10.7, C01H6.4, C03A3.2, C04B4.2, C05C8.1, C08B6.8, C08F11.1, C09E9.1, C11D2.4, C13F10.7, C16C10.1, C16C10.4, C17G10.1, C17H11.6, C18F10.2, C18F10.7, C23G10.10, C23H4.6, C25E10.12, C27C12.4, C29H12.2,
C30F12.2, C32F10.8, C35D10.12, C36E8.4, C37C3.2, C38H2.2, C39F7.1, C50C3.5, C54D10.10, C55H1.1, C56G2.4, C56G2.9, cap-1, cash-1, cav-2, cbp-1, ccdc-47, ccdc-55, ccm-3, ccpp-6, cct-1, cct-4, cct-7, cdc-73, cdgs-1,
cdk-12, cdr-2, ced-12, ced-4, ceh-23, ceh-28, ceh-51, ceh-53, ceh-74, cel-1, cerk-1, cest-31, cex-2, cfh-1, chin-1, cids-1, clec-52, clh-6, cln-3.2, clp-1, clp-9, cnnm-3, col-89, cox-11, cpna-2,
crim-1, cts-1, ctsa-1.1, cul-5, cye-1, cyk-4, cyp-14A3, cyp-29A2, cyp-37A1, D2007.2, D2096.11, daf-31, dao-5, dcap-1, denn-4, depd-5, dgk-1, dgk-3, dgk-4, dhc-1, dhc-4, dhhc-4, dhhc-6, dhs-9, dis-3,
dlc-1, dnc-5, dnj-11, dnj-4, dnj-9, dock-11, dog-1, dop-6, drn-1, dsh-2, dve-1, dyf-18, dyf-7, dylt-2, dyn-1, dys-1, E02D9.1, eak-7, ech-1.2, EGAP798.1, egl-2, egli-1, eif-1, eif-1.A, eif-2A,
eif-2Bepsilon, eif-2gamma, eif-3.B, eif-3.E, eif-3.H, eif-3.L, eif-6, emb-5, enol-1, epg-6, epn-1, eps-8, ept-1, erd-2.1, ergi-1, erm-1, erp-44.1, exos-1, F09G2.8, F10E7.5, F10E9.11, F13E6.1, F13H10.1, F16A11.1, F20H11.4,
F21G4.1, F25B5.6, F26A1.7, F26A1.8, F26F4.6, F28A10.1, F28F5.6, F33H2.3, F34H10.4, F35A5.8, F35D11.3, F36D4.5, F37A4.6, F38A1.8, F38A5.2, F38E9.1, F40F8.1, F41E7.9, F45F2.9, F47D12.6, F49C12.11, F53B1.2, F53C11.5, F53E4.1, F54G2.1,
F56C9.10, F58B3.4, fat-2, fath-1, fbl-1, fdx-2, fkb-6, fln-1, flp-21, flp-5, fmo-4, frl-1, frm-4, fubl-1, fzo-1, gale-1, gcy-18, gcy-5, gda-2, gfat-1, gid-1, gipc-2, git-1, gldi-7, glod-4,
glrx-21, gly-12, gna-1, gon-1, gpa-10, gpa-6, gpa-7, gpa-8, gpc-1, gpdh-2, gpi-1, gpx-1, gpx-6, grd-16, grd-8, grl-1, grl-25, grl-29, grl-3, grl-4, grl-6, grl-8, grp-1, gsp-1, gspd-1,
gss-1, gst-10, gst-38, gst-4, gtf-2H4, gtl-1, haf-7, haly-1, ham-3, hel-1, hex-1, hinf-1, his-13, his-4, his-61, his-64, his-71, hlh-30, hlh-34, hmg-1.2, hmit-1.3, hnd-1, hosl-1, hpo-11, hpo-29,
hrg-13, hum-1, hyl-1, ife-4, ift-81, ifta-1, imp-1, imph-1, ipla-6, isp-1, istr-1, jhdm-1, K05D4.9, K06H7.8, K11C4.2, kap-1, kars-1, kdin-1, kel-20, kel-3, kin-18, kin-19, kin-5, klc-2, klp-13,
klp-6, ldh-1, ldp-1, let-19, let-2, let-653, let-754, let-756, let-92, lgc-56, lhpp-1, lin-10, lin-22, lin-24, lin-40, lip-1, lis-1, lmbr-1, lmd-3, lmtr-2, lonp-1, lrp-2, lst-6, lurp-1, M03E7.1,
M106.3, mab-21, madd-2, maea-1, mai-2, mask-1, mbf-1, mboa-1, mboa-6, mccc-1, mcm-2, mcm-3AP, mct-6, mecr-1, metl-1, mfsd-6, mgrn-1, mig-38, miz-1, mks-6, mlc-5, mpk-1, mrp-2, mrp-6, mrpl-38,
mrps-23, mstr-1, mtch-1, mthf-1, mtss-1, mut-7, mvk-1, nas-11, nas-30, nas-39, nasp-2, nca-2, ncl-1, ndua-12, ndua-5, nduf-7, nekl-3, nex-4, nft-1, nhl-2, nhr-112, nhr-185, nhr-30, nhr-50, nhx-8,
nifk-1, nlp-43, nlr-1, nmt-1, nmy-1, nnt-1, noa-1, nol-6, nonu-1, npp-11, npp-18, npp-19, npr-13, nra-4, nssp-7, nstp-10, nstp-2, nstp-4, nte-1, ntfc-1, ntl-2.1, oatr-1, obr-4, oct-1, odr-3,
oga-1, orai-1, osm-10, ostd-1, paa-1, pabp-2, pad-1, pad-2, pals-26, pamn-1, panl-2, pap-1, par-1, pars-2, pat-2, pat-4, pbrm-1, pcyt-1, pde-1, pde-2, pde-3, pdfr-1, pdhb-1, peli-1, pelo-1,
pes-7, pgp-2, pgp-4, pgp-9, pgph-2, phac-1, phb-2, phdh-1, phip-1, pifk-1B, pinn-1, pkn-1, pld-1, plp-1, plrg-1, plx-1, pmr-1, pnk-4, ppk-1, ppk-2, ppm-1.A, pps-1, pptr-2, pqe-1, prel-1,
prk-1, pssy-1, ptb-1, ptr-19, ptr-5, R02E12.4, R02F2.1, R05G6.1, R10F2.5, R11.3, R12E2.13, R13H7.2, R144.10, R144.11, R166.2, R53.5, rab-1, rab-30, rab-6.2, ral-1, rap-1, rap-2, rbm-26, rege-1, repo-1,
rfc-2, rfgp-2, rga-6, rgl-1, rgs-1, rgs-5, rgs-9, ric-4, ric-8, rnf-145, rnr-1, rol-3, rom-1, rpl-11.2, rpl-12, rpl-17, rpl-19, rpl-23, rpl-24, rpl-28, rpl-32, rpl-34, rpl-7A, rpn-3, rpn-8,
rps-15A, rps-23, rps-29, rps-4, rpt-4, rpy-1, rrf-3, rskn-2, rsp-1, rsp-3, rsp-8, rund-1, sago-1, sahd-1, sams-3, scav-3, scd-1, scd-2, sdha-1, sdhb-1, sdhd-1, sel-15, sel-9, serp-1.1, set-1,
sftb-2, shl-1, siah-1, sin-3, sir-2.2, slc-17.2, slc-25A37, slc-5A12, slo-2, smg-2, smgl-1, sna-3, snap-1, snb-1, snf-11, snf-3, snf-5, snr-5, snt-4, snx-1, soap-1, soc-2, sod-4, sox-2, sox-3,
spat-3, spg-20, spin-1, spk-1, spot-1, spp-10, sqv-7, sra-10, sra-11, sra-13, sra-14, sra-17, sra-20, sra-21, sra-22, sra-23, sra-25, sra-28, sra-29, sra-35, sra-38, sra-39, sra-6, sra-7, srab-11,
srab-12, srab-13, srab-14, srab-15, srab-16, srab-20, srab-24, srab-3, srab-4, srab-5, srab-6, srab-7, srab-8, srb-3, srb-5, srbc-58, srd-15, srd-36, sre-11, sre-12, sre-16, sre-18, sre-21, sre-23, sre-24,
sre-26, sre-27, sre-29, sre-31, sre-43, sre-44, sre-45, srg-33, srg-7, srg-8, srh-11, srh-128, srh-15, srh-18, srh-279, srh-28, srh-281, srh-79, sri-28, sri-33, sri-34, srj-24, srr-6, srsx-29, srt-13,
srt-26, srt-27, srt-28, srt-29, srt-65, srt-68, srt-7, srt-70, srt-8, sru-17, sru-31, sru-38, srv-1, srv-4, srw-103, srw-108, srw-112, srw-138, srx-105, srx-114, srx-12, srx-47, srx-9, srxa-1, srxa-14,
srxa-15, srxa-3, srxa-6, srxa-7, srxa-8, srz-1, srz-103, srz-16, srz-28, srz-45, srz-67, srz-99, stau-1, stdh-1, sti-1, stn-1, sto-1, str-111, str-90, strt-10, sul-3, sur-6, svh-5, swan-2, swsn-4,
swsn-7, syf-3, sym-4, syx-5, syx-6, T04B8.5, T04C9.1, T09B4.8, T09F3.2, T10B5.2, T10F2.2, T22D1.3, T23G5.2, T24H10.1, T26C12.1, T27F6.6, T28C6.7, T28D6.4, T28D9.1, taf-5, tag-196, tag-52, tax-2, tax-4, tbc-10,
tbc-11, tbc-16, tbc-18, tbcd-1, tbh-1, tceb-3, tent-5, tep-1, tes-1, tgt-2, tiar-1, tin-44, tkr-3, tli-1, tmed-10, tmed-4, tmem-120, tmem-189, toc-1, toe-4, tomm-40, tpa-1, tra-1, tre-2, tre-3,
tre-4, trmt-10C.2, trx-4, tsg-101, tsn-1, ttc-1, ttc-4, tth-1, ttm-5, ttr-8, ttyh-1, twf-2, twk-6, uaf-2, ubc-1, ubc-14, ubc-20, ubc-3, ufd-3, ugt-58, ugt-8, unc-101, unc-116, unc-122, unc-129,
unc-2, unc-26, unc-37, unc-43, unc-44, unc-57, unc-73, usp-39, vav-1, vha-15, vig-1, viln-1, vps-32.1, vps-36, vps-37, vps-52, vps-54, vps-8, vrk-1, W01A11.1, W02B3.4, W04B5.5, W08F4.3, wdr-5.2, xbx-6,
xpc-1, xpo-3, Y105E8A.1, Y108G3AL.2, Y19D10A.10, Y32H12A.1, Y32H12A.8, Y37E11B.5, Y38E10A.2, Y41D4A.4, Y43F4A.1, Y45G12C.10, Y47G6A.7, Y48C3A.1, Y48G10A.1, Y54F10AL.1, Y54G11A.7, Y55D9A.2, Y57G11C.20, Y61A9LA.10, Y71F9AL.9, Y73C8B.1, Y73E7A.3, Y73F8A.5, Y75B8A.7,
Y82E9BR.14, yju-2, ZC13.1, ZC506.1, zig-5, zig-8, zipt-7.1, ZK1067.4, ZK287.1, ZK632.4, ZK652.8, ZK792.1, ZK792.4, ZK795.3, ZK829.7, ZK973.11, zyx-1

Genes expressed here: WBPaper00006525; WBPaper00041177 (13):
- dyf-11 (TRAF3-interacting protein 1)
- bbs-2 (BBSome complex member bbs-2)
- dyf-2 (WD repeat-containing protein dyf-2)
- bbs-5 (BBSome complex member bbs-5)
- osm-1 (Intraflagellar transport protein osm-1)
- osm-12 (BBSome complex member bbs-7)
- ift-20 (Intraflagellar transport protein 20 homolog)
- nphp-1 (Nephrocystin-1-like protein)
- dyf-5 (Serine/threonine-protein kinase dyf-5)
- bbs-8 (Tetratricopeptide repeat protein 8)
- bbs-1 (BBSome complex member BBS1)
- mksr-1 (B9 domain-containing protein 1)
- dyf-3 (Clusterin-associated protein 1 homolog)

Genes expressed here: WBPaper00006525; WBPaper00031857 (4):
hsp-3, uggt-1, cnx-1, bre-1

Genes expressed here: WBPaper00006525; WBPaper00041419 (4):
- ceh-27 (Homeobox domain-containing protein)
- let-418 (Protein let-418)
- lin-13 (Zinc finger protein lin-13)
- mep-1 (MOG interacting and ectopic P-granules protein 1)

Genes expressed here: WBPaper00006525 | partial, WBPaper00029055 (11):
atg-4.1 ceh-44 ceh-48 ceh-57 ceh-62 ceh-91 dsc-1 nhr-20 nob-1 sknr-1 unc-39

Genes expressed here: WBPaper00006525; WBPaper00038444 (20):
- aldo-1 (Fructose-bisphosphate aldolase 1)
- bcat-1 (Branched-chain-amino-acid aminotransferase, cytosolic)
- cbpl-1 (Cortactin-binding protein-2 N-terminal domain-containing protein)
- cwc-15 (Spliceosome-associated protein CWC15 homolog)
- daf-41 (Co-chaperone protein daf-41)
- dgtr-1 (Acyltransferase)
- F37H8.5 (GILT-like protein F37H8.5)
- gid-8 (CTLH domain-containing protein)
- gta-1 (putative 4-aminobutyrate aminotransferase, mitochondrial)
- har-1 (Hemiasterlin resistant protein 1)
- lnkn-1 (Protein linkin)
- mlp-1 (Cysteine-rich protein 1)
- prmt-1 (Protein arginine N-methyltransferase 1)
- R04F11.5 (Mitochondrial import inner membrane translocase subunit Tim29)
- rtfo-1 (RNA polymerase-associated protein RTF1 homolog)
- T10B11.6 (Transmembrane protein 53)
- tmie-1 (Transmembrane inner ear)
- W09C5.1 (Ribosome biogenesis protein NSA2 homolog)
- Y40B1B.7 (Coiled-coil domain-containing protein 86)
- yop-1 (Receptor expression-enhancing protein)

Genes expressed here: WBPaper00006525; WBPaper00029055 (5):
ceh-81, R07G3.8, fax-1, ceh-88, dmd-5

Genes expressed here: WBPaper00006525 | uncertain, WBPaper00053510 (9):
srt-20, sre-25, sre-52, srb-10, srt-36, srz-27, sre-32, sra-4, srbc-52

Genes expressed here: WBPaper00006525 | partial, WBPaper00053510 (17):
- srab-10 (G_PROTEIN_RECEP_F1_2 domain-containing protein)
- srab-23 (G protein-coupled receptor)
- srx-102 (7TM GPCR serpentine receptor class x (Srx) domain-containing protein)
- srsx-9 (G-protein coupled receptors family 1 profile domain-containing protein)
- sre-4 (Serpentine Receptor, class E (Epsilon))
- srx-113 (7TM GPCR serpentine receptor class x (Srx) domain-containing protein)
- sri-24 (Serpentine Receptor, class H)
- srsx-30 (G-protein coupled receptors family 1 profile domain-containing protein)
- srz-42 (Serpentine Receptor, class Z)
- sre-7 (Serpentine Receptor, class E (Epsilon))
- sre-30 (Serpentine receptor class epsilon-30)
- srz-13 (Serpentine Receptor, class Z)
- srb-7 (pseudo)
- srx-108 (7TM GPCR serpentine receptor class x (Srx) domain-containing protein)
- sre-22 (Serpentine Receptor, class E (Epsilon))
- srab-9 (Serpentine Receptor, class AB (Class A-like))
- srb-13 (Serpentine receptor class beta-13)

Genes expressed here: WBPaper00032329 (38):
- mir-2 (ncRNA)
- mir-228 (ncRNA)
- mir-231 (ncRNA)
- mir-234 (ncRNA)
- mir-235 (ncRNA)
- mir-236 (ncRNA)
- mir-237 (ncRNA)
- mir-241 (ncRNA)
- mir-242 (ncRNA)
- mir-243 (ncRNA)
- mir-245 (ncRNA)
- mir-250 (ncRNA)
- mir-252 (ncRNA)
- mir-265 (ncRNA)
- mir-266 (ncRNA)
- mir-268 (ncRNA)
- mir-269 (ncRNA)
- mir-270 (ncRNA)
- mir-35 (ncRNA)
- mir-359 (ncRNA)
- mir-41 (ncRNA)
- mir-42 (ncRNA)
- mir-44 (ncRNA)
- mir-45 (ncRNA)
- mir-48 (ncRNA)
- mir-53 (ncRNA)
- mir-54 (ncRNA)
- mir-56 (ncRNA)
- mir-59 (ncRNA)
- mir-71 (ncRNA)
- mir-72 (ncRNA)
- mir-76 (ncRNA)
- mir-784 (ncRNA)
- mir-785 (ncRNA)
- mir-793 (ncRNA)
- mir-81 (ncRNA)
- mir-82 (miscRNA)
- mir-90 (ncRNA)

Genes expressed here: WBPaper00041419 (36):
- cebp-2 (CCAAT/enhancer-binding protein homolog 2)
- nhr-237 (NR LBD domain-containing protein)
- F16B12.6 (DUF7747 domain-containing protein)
- elt-1 (GATA-type domain-containing protein;Transcription factor elt-1)
- fkh-10 (Fork-head domain-containing protein)
- isw-1 (Chromatin-remodeling complex ATPase chain isw-1)
- ztf-7 (Zinc finger protein ztf-7)
- M04F3.5 (IMD domain-containing protein)
- gmeb-1 (SAND domain-containing protein)
- tdc-1 (Tyrosine decarboxylase)
- cpar-1 (Histone H3-like centromeric protein cpar-1)
- nhr-11 (NR LBD domain-containing protein;Nuclear hormone receptor family member nhr-11)
- hrpc-1 (RRM domain-containing protein)
- ceh-82 (Homeobox domain-containing protein)
- ham-1 (Stork-head box protein ham-1)
- cec-5 (Chromo domain-containing protein)
- sptf-1 (Specificity protein transcription factor 1)
- sem-4 (Spalt-like protein sem-4)
- mec-3 (Mechanosensory protein 3)
- die-1 (C2H2-type domain-containing protein)
- elt-2 (Transcription factor elt-2)
- lin-15B (Protein lin-15B)
- nhr-105 (Nuclear Hormone Receptor family)
- lir-2 (C2H2-type domain-containing protein)
- aha-1 (Aryl hydrocarbon receptor nuclear translocator homolog)
- ttx-3 (LIM/homeobox protein ttx-3)
- dac-1 (Dachshund homolog dac-1)
- mdf-1 (uncharacterized protein)
- mef-2 (MEF2 transcription factor homolog)
- cec-1 (Chromo domain-containing protein cec-1)
- nhr-84 (Nuclear Hormone Receptor family)
- dpl-1 (Transcription factor dpl-1)
- rgs-7 (C2 domain-containing protein;RGS domain-containing protein;Regulator of G-protein signaling rgs-7)
- lgc-47 (Ligand-gated ion channel 50)
- ces-1 (C2H2-type domain-containing protein)
- attf-4 (AT hook-containing protein attf-4)

Genes expressed here: WBPaper00003915 | partial, WBPaper00004975 (6):
nlp-11, nlp-5, nlp-2, nlp-13, nlp-3, nlp-6

Genes expressed here: WBPaper00026667 (5):
apa-2, F23H11.4, figo-1, nab-1, pacs-1

Genes expressed here: WBPaper00027076 (6):
C35E7.4, ccr-4, dpy-2, sma-1, T14B1.1, uba-1

Genes expressed here: WBPaper00027104 (9):
- daf-6 (SSD domain-containing protein)
- F08D12.7 (T20D4.11-like domain-containing protein)
- K03A1.4 (EF-hand domain-containing protein)
- lea-1 (Plant Late Embryo Abundant (LEA) related)
- npr-16 (G-protein coupled receptors family 1 profile domain-containing protein)
- rbc-1 (RAVE complex protein Rav1 C-terminal domain-containing protein)
- sgcb-1 (Beta-sarcoglycan)
- tpra-1 (Transmembrane protein adipocyte-associated 1 homolog)
- zig-4 (Zwei Ig domain protein zig-4)

Genes expressed here: WBPaper00029055 (43):
dhhc-10 attf-6 npr-21 ccch-3 dhhc-11 php-3 cebp-1 aptf-4 nhr-152 F37B4.10 mam-8 D2030.7 nhr-156 zip-5 sma-4 nhr-56 lsy-2 T27A8.2 nhr-133 ceh-39 aptf-3 pop-1 elf-1 ztf-18 mab-5
pole-3 tbx-38 egl-18 npax-2 ceh-58 oma-1 hmg-20 moe-3 nhr-47 dct-13 pos-1 tag-68 sea-1 sdz-12 fan-1 hmg-4 W05H12.1 nhr-214

Genes expressed here: WBPaper00029438 (7):
dod-22, F55G11.7, irg-4, K08D8.5, lys-7, lys-8, spp-7

Genes expressed here: WBPaper00030839 (8):
- abl-1 (F-actin binding domain-containing protein;Tyrosine-protein kinase;Tyrosine-protein kinase abl-1)
- acc-4 (Acetylcholine-gated ion channel acc-4;Ligand-Gated ion Channel)
- C01G6.4 (RING-type domain-containing protein)
- F55C12.4 (uncharacterized protein)
- flp-13 (SPSAVPLIRF-amide)
- gpr-158 (G-protein coupled receptors family 3 profile domain-containing protein)
- mig-1 (Frizzled-4)
- sto-4 (Stomatin-4)

Genes expressed here: WBPaper00031003 (4):
aakg-3, D2007.1, zig-6, ZK792.7

Genes expressed here: WBPaper00031532 (8):
F47B8.3 nssp-84 ZC155.2 lig-4 rab-37 F32D8.15 blos-1 K10B2.4

Genes expressed here: WBPaper00032254 (25):
- glb-1 (Globin-like protein)
- glb-11 (GLoBin related)
- glb-13 (Globin-related protein glb-13)
- glb-14 (Globin domain-containing protein)
- glb-16 (GLOBIN domain-containing protein)
- glb-17 (Globin domain-containing protein)
- glb-19 (Globin domain-containing protein)
- glb-2 (GLOBIN domain-containing protein)
- glb-20 (GLOBIN domain-containing protein)
- glb-21 (Globin domain-containing protein)
- glb-22 (GLOBIN domain-containing protein;Globin domain-containing protein)
- glb-23 (Globin domain-containing protein)
- glb-24 (Globin domain-containing protein)
- glb-25 (Globin domain-containing protein)
- glb-27 (Globin domain-containing protein)
- glb-28 (Globin domain-containing protein)
- glb-29 (Globin domain-containing protein)
- glb-30 (Globin domain-containing protein)
- glb-31 (Globin domain-containing protein)
- glb-32 (Globin domain-containing protein)
- glb-4 (GLOBIN domain-containing protein)
- glb-5 (Globin domain-containing protein)
- glb-6 (Globin-like protein 6)
- glb-7 (Globin domain-containing protein)
- glb-9 (Globin domain-containing protein;Globin-like protein 9)

Genes expressed here: WBPaper00036040 (4):
- K11H12.7 (Protein sleepless)
- F42A10.5 (Protein CDV3 homolog)
- bbln-1 (Bublin coiled-coil protein)
- F47B10.3 (Serpentine Receptor, class T)

Genes expressed here: WBPaper00037946 (6):
- elt-3 (Transcription factor elt-3)
- unc-130 (Forkhead box protein unc-130)
- blmp-1 (B lymphocyte-induced maturation protein 1 homolog)
- egl-27 (Egg-laying defective protein 27;GATA-type domain-containing protein)
- snpc-4 (snRNA-activating protein complex subunit 4 homolog)
- skn-1 (BZIP domain-containing protein;Protein skinhead-1)

Genes expressed here: WBPaper00038444 (5):
- ccch-1 (C3H1-type domain-containing protein)
- crml-1 (CARMIL pleckstrin homology domain-containing protein)
- F13B12.1 (IWS1-like protein)
- lgg-1 (Protein lgg-1)
- mlc-3 (EF-hand domain-containing protein;Myosin, essential light chain)

Genes expressed here: WBPaper00041177 (22):
- nud-1 (Nuclear migration protein nudC)
- nphp-4 (uncharacterized protein)
- nhr-219 (Nuclear Hormone Receptor family)
- mksr-2 (B9 domain-containing protein 2)
- che-13 (Intraflagellar transport protein che-13)
- che-2 (WD_REPEATS_REGION domain-containing protein)
- gasr-8 (uncharacterized protein)
- mks-3 (Meckelin)
- xbx-5 (X-BoX promoter element regulated)
- che-11 (WD_REPEATS_REGION domain-containing protein)
- nhr-258 (Nuclear Hormone Receptor family)
- xbx-9 (XK-related protein)
- pes-1 (Forkhead box protein pes-1)
- ift-139 (Tetratricopeptide repeat protein 21 homolog)
- odr-4 (Odorant response abnormal protein 4)
- osm-5 (Intraflagellar transport protein 88 homolog)
- mks-1 (MecKel-Gruber Syndrome (MKS) homolog)
- nhr-194 (pseudo)
- tub-1 (Tubby protein homolog 1)
- xbx-3 (X-BoX promoter element regulated)
- xbx-4 (DUF3719 domain-containing protein)
- dyf-13 (Intraflagellar transport protein 56 homolog)

Genes expressed here: WBPaper00042184 (16):
ins-11 ins-12 ins-13 ins-14 ins-16 ins-20 ins-21 ins-22 ins-29 ins-30 ins-32 ins-36 ins-38 ins-39 ins-5 ins-8

Genes expressed here: WBPaper00042262 (6):
- dmd-6 (DM domain-containing protein)
- egl-44 (TEA domain-containing protein;Transcription enhancer factor-like protein egl-44)
- jun-1 (BZIP domain-containing protein;Transcription factor jun-1)
- nhr-46 (Nuclear Hormone Receptor family)
- nurf-1 (Bromo domain-containing protein;Bromodomain-containing protein;DDT domain-containing protein;Nucleosome-remodeling factor subunit NURF301;Nucleosome-remodeling factor subunit NURF301-like)
- unc-86 (Transcription factor unc-86)

Genes expressed here: partial, WBPaper00004975 (5):
nlp-20, nlp-27, nlp-16, nlp-19, nlp-18

Genes expressed here: partial, WBPaper00005281 (4):
C48B6.2 pqn-92 sre-51 ztf-11

Genes expressed here: partial, WBPaper00027104 (4):
- perm-5 (PERMeable eggshell)
- rev-1 (DNA repair protein REV1)
- tag-297 (ShKT domain-containing protein)
- Y58A7A.4 (IBR domain-containing protein)

Genes expressed here: partial, WBPaper00029055 (62):
ast-1, atf-2, C08G9.2, C46E10.8, ccch-2, ceh-17, ceh-18, ceh-19, ceh-36, ceh-37, ceh-41, ceh-49, ceh-54, ceh-6, ceh-7, ceh-75, ceh-79, ceh-85, ceh-87, dhhc-12, dmd-10, dyla-1, F54F2.9, gei-3, hbl-1,
hmg-5, hsf-2, lim-4, med-1, mex-5, mgl-2, mnm-2, nhr-108, nhr-123, nhr-166, nhr-181, nhr-183, nhr-187, nhr-188, nhr-196, nhr-213, nhr-228, nhr-231, nhr-51, nhr-52, nhr-54, nhr-68, npax-1, npax-3, oma-2,
pqm-1, secs-1, set-16, srx-41, T06G6.5, T08B2.11, tab-1, tbx-35, tbx-37, tbx-39, ztf-22, ztf-31

Genes expressed here: partial, WBPaper00031532 (4):
calu-2, F49H12.4, C50F4.4, madf-10

Genes expressed here: partial, WBPaper00040420 (4):
- gab-1 (Gamma-aminobutyric acid receptor subunit beta)
- lgc-37 (Ligand-Gated ion Channel)
- nlp-69 (Neuropeptide-Like Protein)
- poml-1 (PON (paraoxonase) and MEC-6 Like)

Genes expressed here: partial, WBPaper00044287 (15):
C15C8.4, C33A11.2, coel-1, cyld-1, F08B12.10, F18H3.1, hecw-1, K07F5.16, kin-14, nemp-1, nkb-1, R05G6.10, rab-39, sid-3, tor-1

Genes expressed here: partial, WBPaper00053510 (19):
srsx-12, srn-1, srj-44, srh-210, str-121, str-129, srg-64, srsx-6, str-253, str-125, str-85, str-262, srh-130, str-249, srr-8, srh-76, sra-2, srr-4, srj-27

Genes expressed here: uncertain, WBPaper00053510 (6):
- sra-36 (G_PROTEIN_RECEP_F1_2 domain-containing protein)
- srh-7 (Serpentine Receptor, class H)
- sri-62 (Serpentine Receptor, class I)
- sru-2 (Serpentine Receptor, class U)
- srz-74 (Serpentine Receptor, class Z)
- str-148 (Serpentine receptor class r-10;Seven TM Receptor)
